# small molecule transport: decreased (ATP)

Organism: Saccharomyces cerevisiae S288C
Source: Saccharomyces Genome Database phenotype annotations

Genes whose perturbation gives this phenotype (1):
- SAC1 (phosphatidylinositol-3-phosphatase SAC1): null, classical genetics, microsomal membrane ATP transport PMID:8522598

Parent terms: is a small molecule transport: decreased
